Organism: Mus musculus
Source: Rat Genome Database disease ontology annotations
Evidence codes: IAGP association of genotype and phenotype; ISO sequence orthology

Genes annotated directly (2):
- Prickle3 (prickle planar cell polarity protein 3): IAGP from MouseDO
- Ndufaf5 (NADH:ubiquinone oxidoreductase complex assembly factor 5): ISO from ClinVar PMID:25741868

Disease: Leber plus disease
A syndrome characterized by Leber's hereditary optic neuropathy in combination with other serious systemic or neurological abnormalities.
Identifier: DOID:0111754
Synonyms: LHON plus disease
Parent terms: is a syndrome; is a Leber hereditary optic neuropathy
